# metanephric mesenchymal cell proliferation involved in metanephros development

Organism: Canis lupus familiaris
Source: Gene Ontology annotations
Aspect: biological process
Evidence codes: IEA electronic annotation

The multiplication or reproduction of cells, resulting in the expansion of a metanephric mesenchymal cell population.

Genes annotated directly (1):
- BMP7 (bone morphogenetic protein 7): involved in, IEA

Identifier: GO:0072136
Parent terms: is a kidney mesenchymal cell proliferation; is a cell proliferation involved in metanephros development; part of metanephric mesenchyme development
